regulation of mating type switching
Saccharomyces cerevisiae S288C, Gene Ontology annotations

Any process that modulates the frequency, rate or extent of mating type switching, the conversion of a single-cell organism from one mating type to another by the precise replacement of a DNA sequence at the expressed mating type locus with a copy of a sequence from a donor locus.

Identifier: GO:0031494
Parent terms: is a regulation of developmental process; is a regulation of reproductive process
Regulates: regulates mating type switching
Child terms with annotated genes: negative regulation of mating type switching (1); positive regulation of mating type switching (5)
Aspect: biological process
Evidence codes: IDA direct assay; IMP mutant phenotype; NAS non-traceable author statement

Genes annotated directly (4):
- SIR2 (NAD-dependent histone deacetylase SIR2): involved in, IMP PMID:31461456
- MCM1 (transcription factor MCM1): involved in, IMP PMID:9620858
- PBP1 (Pbp1p): involved in, NAS PMID:15082763
- MKT1 (Mkt1p): involved in, NAS PMID:15082763

Complexes and other annotated entities (2):
- Nuclear condensin complex: acts upstream of or within, IDA PMID:31461456
- MKT1-PBP1 translation regulation complex: involved in, NAS PMID:15082763

Further genes annotated to more specific terms (6):
SWI1, SWI5, ASH1, STB1, SNF2, SWI3
